# mitochondrial electron transport, ubiquinol to cytochrome c

Organism: Candida albicans SC5314
Source: Gene Ontology annotations
Aspect: biological process
Evidence codes: IBA biological aspect of ancestor; IGI genetic interaction; ISS sequence or structural similarity

The transfer of electrons from ubiquinol to cytochrome c that occurs during oxidative phosphorylation, mediated by the multisubunit enzyme known as complex III.

Genes annotated directly (2):
- COB: acts upstream of or within, ISS PMID:11101587; ISS PMID:15449175 | involved in, IBA
- CYC1 (cytochrome c isoform 1): acts upstream of or within, IGI with SGD:S000000765, SGD:S000003809 PMID:9271112 | involved in, IBA

Genes annotated directly: involved in, IBA (8):
CYT1 QCR10 QCR2 QCR6 QCR7 QCR8 QCR9 RIP1

Identifier: GO:0006122
Parent terms: is a aerobic electron transport chain; part of mitochondrial ATP synthesis coupled electron transport
